Organism: Homo sapiens
Source: Harmonizome dataset DisGeNET Gene-Disease Associations
Set type: disease
Association: gene-disease associations curated from genetic association studies
Measurement: genetic association by data aggregation from genome-wide association and other genetic association studies

Genes (7):
CSPP1, HYAL1, KIAA0586, LZTR1, PTH1R, ROGDI, TRIP11

Set: Abnormality Of The Acetabulum
An abnormality of the acetabulum, i.e., the Acetabular part of hip bone, which together with the head of the femur forms the hip joint. (Human Phenotype Ontology, HP_0003170)
Link: https://www.disgenet.org/browser/0/1/0/C4021739
